Organism: Homo sapiens
Source: ChEA3 tissue library, osteoblast
Content: genes co-expressed with the factor in samples of this tissue

Co-expressed genes (300):
ZNF562, SMAD2, MPV17L, ERVW-1, AGO3, DNM1P51, RP11-749H20.3, ADH4, B4GALNT2, ADAM32, FCRL5, EFCAB12, FBXO15, CFAP69, ARHGAP15, FYB2, RP11-124L9.2, DIPK2B, ASPA, ANKRD20A19P, RP11-455G16.1, ZNF426, ANKRD36BP2, CCDC169, EFCAB3,
CIAO2AP1, TRAPPC3L, RP11-386I23.1, EYS, ZNF429, RP11-226E21.4, CD6, SERPINA10, SFT2D2, GTF2IP7, SLC1A6, APOL4, NXNL2, RP11-9J18.1, HMGB1P23, NDUFB9P1, ZBP1, NRSN1, RABGAP1L, FGF13, CCL16, TAC4, ZNF814, SULT1C5P, H2BC15,
DELEC1, RP11-467I20.4, GOLGA2P5, INSL6, AC008072.1, KCNV1, SPATA6L, MEGF11, TOR1AIP2, SLC22A25, ZNF557, TBC1D32, LHFPL5, HTRA4, ACSM2A, CTD-2554C21.2, RP11-384L8.2, IGFL4, RP11-1023L17.2, BAZ2B, RP11-320P11.1, ESCO1, POU5F2, RP11-98J23.1, ELOA3P,
ZNF471, CTCFL, ZNF385C, SPATA17, C4BPB, SLC60A2, NOTCH2NLA, AP3B2, DIP2C-AS1, PATE4, PPEF2, ZNF121, SLC24A2, MRPS21P7, LCLAT1, CSMD3, ZNF430, CYP46A1, ZNF8, ERVFRD-1, ZNF844, PDE6A, RP11-252A24.2, ZNF490, ZNF264,
INMT, TMC2, MARCKSL1P2, MAGI2, PLLP, ASB4, AC011242.5, TMEM236, ZNF442, ZNF268, C10orf53, RP11-646I6.3, SENP5, SLC25A51, CAPS2, NCMAP, DNAH7, ZNF568, ZNF717, RP11-452D2.2, SLC28A2, PCCA, LRIG2, TIGD1, VNN3P,
ZSWIM1, RGSL1, LECT2, ZNF670-ZNF695, H2BC7, DNAI4, FAM47E, RP11-1J11.1, OFD1P17, TEX9, RP11-484L7.1, DNAJC19P6, IQCF3, AP002962.1, USP8, PDE12, DYNAP, RNF115, YBX1P7, CLN5, PLEKHA5, RP11-974F13.5, ZNF483, FMO3, ZNF546,
AKR1B15, EFCAB6, KCNE1, ZNF611, SLC25A39P1, PCDHGB8P, ZBTB3, IGSF6, IRGQ, INTU, PHF3, ADGB, ANKRD44, GUSBP2, ACSM3, GAN, FMO5, RP11-475E11.2, GDAP2, TMPRSS4, FER1L5, RP1-27C22.1, USH2A, PIAS2, FAM227B,
PLCG2, ANXA13, ZNF652, MAPK9, ZNF124, RP11-453N18.1, B3GAT1, ANKRD30BL, RPS4XP5, ITK, ABCA9, MYORG, GPR137C, NPAP1, ABO, ZNF233, CTB-159G17.4, PKD2L2, STK31, ICA1L, CTD-2017C7.3, TPH2, ZNF571, MDM4, HMGN1P12,
RORC, H3C10, ODF2L, RP11-176H8.1, H1-5, F2RL3, H2BC18, FBXL20, CYB5R4, PTPRC, H1-4, AC005086.3, CCDC122, H3C15, H3C14, OR11A1, RP11-346C16.6, GSTM3P2, FAM186A, SLC25A47P1, RIMBP3C, RP1-102G20.4, RP1-34B20.21, MPPED2, GALR1,
RP11-454F8.2, HCAR1, ZNF766, RP11-848G14.5, ALDH6A1, H4C3, AP000769.1, CCDC30, TCEANC, ZDHHC15, APLF, COX5BP3, HTN1, ZNF527, ACSBG1, MS4A6A, ITPRID1, H2BC3, SPATA31G1, ODAD1, RDH16, AC084290.2, KLHL24, AC007327.6, KCNJ13,
H4C16, ANKLE1, CHCHD4P5, ACSM2B, H2AC19, KANSL1L, KIAA0825, ZNF808, EIF4E2P1, ERBIN, H2AC21, ONECUT3, NFU1P2, H2AC17, RP11-277I20.2, TRAPPC2P2, STON2, EPC1, MBD5, CTD-2008O4.1, H4C4, RP11-21M7.2, HSBP1P1, RPS3AP42, ELOBP4,
AP000857.2, OR3D1P, AC000367.1, RPS26P5, MTRNR2L13, AC083875.2, MTRNR2L1, RP11-144O23.22, TMEM14EP, MTRNR2L10, LPIN1, CSPG4P12, SNRPGP18, RAB37, TTC16, RSU1P3, HLA-DPB2, RP4-777G9.1, AC004945.1, KCND2, H2AC11, UGT1A1, PSAPL1, CTD-2110K23.1, HLA-Z

Transcription factor: ZNF765 (zinc finger protein 765)
